Organism: Mus musculus (genes given as human orthologs)
Source: Harmonizome dataset MPO Gene-Phenotype Associations
Set type: phenotype
Association: gene-phenotype associations from phenotyping studies of knockout mice
Measurement: association by various assays depending on phenotype

Genes (7):
- AP3B1 (adaptor related protein complex 3 subunit beta 1)
- BLOC1S6 (biogenesis of lysosomal organelles complex 1 subunit 6)
- DOCK7 (dedicator of cytokinesis 7)
- HPS1 (HPS1 biogenesis of lysosomal organelles complex 3 subunit 1)
- HPS5 (HPS5 biogenesis of lysosomal organelles complex 2 subunit 2)
- LYST (lysosomal trafficking regulator)
- RAB27A (RAB27A, member RAS oncogene family)

Gene set: decreased platelet adp level
reduced concentration of the major energy source adenosine diphosphate produced by dense bodies located in platelets (Mammalian Phenotype Ontology, MP_0009557)
Link: http://www.informatics.jax.org/searches/Phat.cgi?id=MP:0009557
